# Loeys-Dietz syndrome 3

Organism: Rattus norvegicus
Source: Alliance of Genome Resources disease annotations
Evidence codes: IEA electronic annotation

A Loeys-Dietz syndrome that has material basis in heterozygous mutation in the SMAD3 gene on chromosome 15q.

Associated genes (1):
- Smad3 (SMAD family member 3): implicated via orthology, IEA based on SMAD3 (Hsa)

Identifier: DOID:0070237
Synonyms: ANEURYSM-OSTEOARTHRITIS SYNDROME; aneurysms-osteoarthritis syndrome; LDS1C; LDS3; LOEYS-DIETZ SYNDROME, TYPE 1C; Loeys-Dietz syndrome with osteoarthritis
Parent terms: is a Loeys-Dietz syndrome
